Organism: Rattus norvegicus
Source: Gene Ontology annotations
Aspect: cellular component
Evidence codes: IBA biological aspect of ancestor; IEA electronic annotation; ISO sequence orthology

Genes annotated directly (2):
- Il23a (interleukin 23 subunit alpha): part of, IBA; IEA; ISO
- Il12b (interleukin 12B): part of, IEA; ISO

GO term: interleukin-23 complex
A protein complex that is composed of an interleukin-23 alpha (p19, product of the IL23A gene) and an interleukin-12 beta (p40, product of the IL12B gene) subunit and is secreted into the extracellular space.
Identifier: GO:0070743
Synonyms: IL-23 complex
Parent terms: is a extracellular protein-containing complex
